Organism: Caenorhabditis elegans
Source: WormBase anatomy annotations

Genes expressed here (14):
- dig-1 (Mesocentin): WBPaper00028377 | enriched, WBPaper00061340
- ncam-1 (NCAM (neural cell adhesion molecule) homolog): WBPaper00033047
- unc-46 (Lysosome-associated membrane glycoprotein 5): WBPaper00050266
- snf-11 (Transporter): WBPaper00050266
- inx-22 (Innexin): WBPaper00034741
- rrc-1 (GTPase-activating protein rrc-1): WBPaper00029289
- egl-6 (G-protein coupled receptors family 1 profile domain-containing protein): WBPaper00032201
- nep-2 (Neprilysin-2): WBPaper00037677
- lgc-55 (Ligand-Gated ion Channel): WBPaper00034683
- emb-9 (Collagen alpha-1(IV) chain): WBPaper00002813
- gly-18 (GLYcosylation related): WBPaper00005030 | enriched, WBPaper00061340
- let-2 (Collagen alpha-2(IV) chain): WBPaper00002813
- fbl-1 (Fibulin-1): WBPaper00026765
- mig-6 (Papilin): WBPaper00033006 | enriched, WBPaper00061340

Genes expressed here: enriched, WBPaper00061340 (297):
abts-1, acl-12, acs-12, adh-1, adm-2, air-1, air-2, aqp-2, atf-6, attf-4, best-19, C01A2.1, C03A3.1, C05D12.7, C05D9.3, C05G5.5, C08B11.9, C09G4.4, C17H12.5, C26B2.8, C27A7.5, C36A4.10, C36A4.11, C40A11.4, C40A11.6,
C44B12.3, C44B12.9, C44C10.7, C46F2.1, C50F2.7, C50F4.6, C53D5.1, C55A1.6, C55B6.7, C56C10.9, C56G2.5, calu-1, cav-1, ccg-1, cdl-1, ced-8, cgef-1, chdp-1, ckb-2, cogc-8, cope-1, cpd-2, cpf-1, cpi-2, crh-2,
cyd-1, cye-1, D1022.4, D2045.7, del-4, dep-1, dhhc-1, div-1, dnbp-1, dve-1, E02H4.4, eat-20, efl-3, egal-1, egl-18, egl-44, elt-6, epc-1, epic-1, erh-2, eva-1, exc-9, F11D5.5, F13D12.10, F13E9.11,
F17C11.4, F19B10.1, F19B10.10, F26A1.7, F26B1.1, F28F9.2, F28H7.2, F30F8.10, F30F8.9, F31D5.6, F32E10.8, F35B3.7, F36D4.5, F39B2.3, F40A3.4, F40H3.3, F41G4.8, F47B8.2, F52D2.7, F54E7.9, F56A8.5, F58F12.3, fan-1, fbxa-41, fbxb-15,
fbxb-16, fbxb-88, fbxc-51, fbxl-2, fkb-5, fkh-2, fkh-7, flp-10, flp-25, fox-1, fubl-1, gcna-1, gcy-22, gei-18, glb-32, gldi-4, gly-20, H01G02.3, hda-2, hil-2, hil-3, hil-5, hil-7, hinf-1, his-24,
hlh-2, hmg-1.2, hnd-1, hot-5, hrpa-1, hst-3.1, htz-1, hyl-2, idpa-2, ify-1, inos-1, ins-18, inx-3, irld-34, K02D3.1, K04H4.5, K05C4.3, K06B9.6, kal-1, kbp-2, klp-19, knl-1, knl-2, lam-1, lam-3,
let-381, let-607, lgc-11, lgc-13, lgc-25, lido-10, lido-11, lido-12, lido-6, lido-8, lido-9, M02B1.3, M03D4.4, M03E7.1, M03E7.2, M106.8, M176.5, madf-8, magi-1, maph-1.3, marc-4, mcp-1, mdt-30, mig-10, mix-1,
miz-1, mnp-1, ncl-1, ndc-80, nep-21, nex-2, nid-1, nssp-35, nssp-57, nssp-84, nte-2, nxt-1, orai-1, pacs-1, phf-10, pif-1, plc-1, pll-1, plr-1, pnk-1, pold-2, polk-1, pqn-75, ptp-3, ptrn-1,
R03E9.2, R13D11.4, ras-1, rba-1, rfc-1, rfc-3, rhgf-1, rig-6, rsa-2, sac-2, sas-5, sax-7, sbp-1, set-1, set-30, sfrp-1, sld-2, smp-1, smp-2, sms-1, sodh-2, spd-2, spig-12, sqv-5, srgp-1,
srh-113, srh-271, srr-3, srx-76, str-94, sup-12, swsn-7, syd-9, T02G6.4, T05H10.4, T07F12.4, T09B4.5, T10B11.8, T10E9.1, T10E9.2, T14B4.9, T22B7.7, T25G12.11, T26C12.3, T27A1.2, T28B8.1, tag-272, tag-275, tbck-1, tbx-2,
tbx-7, tgn-38, tmed-13, tol-1, tor-1, trx-4, tth-1, ttr-21, ttyh-1, uev-1, ugt-24, unc-30, VC27A7L.1, W02B3.4, W03G11.2, W04A8.1, W04H10.1, W04H10.2, W04H10.5, W09H1.4, xbp-1, Y116A8C.3, Y41D4A.4, Y42H9B.3, Y45G5AM.7,
Y46G5A.8, Y54F10BM.12, Y54G9A.9, Y54H5A.2, Y59C2A.1, Y66D12A.13, Y69A2AR.28, Y73F4A.1, Y73F4A.2, Y73F8A.26, Y75B8A.18, Y7A5A.8, zag-1, ZC449.4, ZC449.5, ZC8.6, zen-4, zig-10, zig-8, ZK177.11, ZK380.5, zyg-1

Structure: GLRR
Set of six cells that form a thin cylindrical sheet between pharynx and ring neuropile; no chemical synapses, but gap junctions with muscle arms and RME motor neurons
Identifier: WBbt:0004783
Parent terms: is a GLR
